Organism: Gallus gallus
Source: Gene Ontology annotations
Aspect: molecular function
Evidence codes: IEA electronic annotation; ISS sequence or structural similarity

Genes annotated directly (1):
- MINPP1 (multiple inositol-polyphosphate phosphatase 1): enables, IEA; ISS

GO term: bisphosphoglycerate 3-phosphatase activity
Catalysis of the reaction: (2R)-2,3-bisphosphoglycerate + H2O = (2R)-2-phosphoglycerate + phosphate.
Identifier: GO:0034417
Parent terms: is a phosphatase activity
